Pathway: ferroptosis pathway
Species: Homo sapiens
Database: Rat Genome Database Pathway Ontology annotations
Description: Ferroptosis is a non-apoptotic form of programmed cell death that is triggered by conditions or molecules that inhibit the Gpx4 function. Loss of function of glutathione peroxidase GPX4 results in accumulation of lipid-based reactive oxygen species (ROS).
Identifier: PW:0002626
Parent terms: is a non-apoptotic cell death pathway
Evidence codes: ISO sequence orthology

Genes annotated directly (1):
- IREB2 (iron responsive element binding protein 2): ISO PMID:35720183
